Organism: Danio rerio
Source: Gene Ontology annotations
Aspect: biological process
Evidence codes: ISS sequence or structural similarity

Genes annotated directly (1):
- slc39a9 (solute carrier family 39 member 9): involved in, ISS

GO term: regulation of vascular endothelial cell proliferation
Any process that modulates the frequency, rate or extent of vascular endothelial cell proliferation.
Identifier: GO:1905562
Parent terms: is a regulation of endothelial cell proliferation
Regulates: regulates vascular endothelial cell proliferation
